Tobacco vein mottling virus: curated Gene Ontology annotations
Source: UniProt-GOA
Evidence codes: EXP inferred from experiment; ISS sequence or structural similarity

host cell cytoplasm (cellular component, GO:0030430)
- P09814 (Genome polyprotein): located in, ISS

host cell cytoplasmic vesicle (cellular component, GO:0044161)
- P09814: located in, EXP PMID:19906931; located in, EXP PMID:30150314

host cell nucleus (cellular component, GO:0042025)
- P09814: located in, ISS
